Organism: Homo sapiens
Source: Harmonizome dataset HMDB Metabolites of Enzymes
Set type: metabolite
Association: protein-metabolite associations by manual literature curation
Measurement: association by literature curation

Genes (9):
ABCB11, ABCC3, FABP6, SLC10A1, SLC10A2, SLCO1A2, SLCO1B1, SLCO1B3, SLCO4A1

Gene list: 1b,3a,12a-Trihydroxy-5b-cholanoic acid
Link: http://www.hmdb.ca/metabolites/HMDB00326
